Organism: Mus musculus
Source: miEAA, miRTarBase mature

microRNAs (7):
mmu-miR-136-5p mmu-miR-149-5p mmu-miR-15a-5p mmu-miR-340-5p mmu-miR-362-5p mmu-miR-590-3p mmu-miR-677-5p

microRNA set: B3galt5
